ERF3 (AT1G50640)
Arabidopsis thaliana, AGRIS AtRegNet

DAP-seq targets, PMID 27203113 (2668):
NRT2.5, MVD1, NCED5, AT3G11591, AT2G12462, AT2G22590, AT4G33970, AT1G02460, AT4G20390, BEN1, PP2C5, DIN11, MES15, AT3G61180, AT4G35610, AT1G17680, PLP8, FIP1, ABO5, AGP7, AT1G13820, AT4G23530, OFP13, AT3G62160, IGMT1,
HIT3, WRKY2, RECQL2, AT1G32920, AT3G42930, OFP1, AT2G34355, PAO3, ACA10, CSP41A, AT1G21440, AT1G60590, SLD5, AGP1, AT1G05240, AT2G24340, CXE17, AT4G19150, ACBP2, AT2G36485, LARP1c, ACDO1, AT1G74330, AT4G30370, MCM4,
AT3G07910, AP2, AT1G06380, BRH1, OPT6, AT4G25070, AT3G51560, COPT3, AT5G11416, FAB1, AGO2, AT2G17860, RS2Z32, MRN1, AT3G50390, RIE1, AT2G19180, AT2G34540, AT5G03460, AT5G53030, FBA4, TPS11, QWRF6, CHX16, AT1G34580,
AT1G64618, AT2G45630, MIF3, AT2G05812, AT3G44830, YSL7, AT5G50450, AT1G34640, AT5G09540, INT2, AT4G08867, PRMT10, AT3G18190, AT1G28395, AT5G18350, AT1G16310, AT5G04970, AT4G21770, AT5G44170, AT4G15890, AT3G01705, AT3G09060, PAL2, AT1G53610, AT4G10170,
AFP2, PRP4, MSL6, FOLT1, AT4G13710, AT4G18650, ABAP1, AT1G78830, BRCA2(IV), PTP1, AT3G05570, AT3G56880, JMJD5, CKX2, BAP2, AT1G67570, ERL1, AT5G38980, AT5G18210, MEE12, AT2G48080, AT3G24600, AT3G28330, AT4G27250, AT1G02370,
GH9A1, AT5G16930, AT1G24095, AT1G04420, AT2G47020, DGK1, AT1G73875, OFP7, SUN1, AT1G53630, AT4G39955, AT5G64320, AT1G11220, AT3G33058, PP2A-2, TBL11, PYL13, NPX1, AT1G78020, CHR11, ASA2, AT5G11230, AT2G25800, AT5G52430, AT4G20920,
MAPKKK15, AT5G60460, AT3G07310, ABS2, MIZ1, AT1G15140, AT4G11040, EXO70B2, LBD4, AT3G44950, AT1G48610, EXL2, AT1G19490, AT1G54215, GH9B13, PRA1.B1, AT5G55040, AT4G13000, AT5G41612, APE1, PP2-B1, EIF4B1, BT1, AT3G09180, AT1G24350,
AT1G72800, AT3G47890, HON5, SUC5, SUVR2, AT4G15820, AT2G15880, AT3G61920, AT1G12230, AT3G25577, BXL3, AT3G26720, GL22, FRL2, AT1G56060, PIFI, PUB29, THE1, TAPX, KUP11, AT4G28020, MKS1, AT1G32190, AT5G03660, AT1G63480,
AT5G14011, 4CL1, AT1G18940, AT3G17720, AT1G01990, AT1G09320, SLD2, AT5G67010, AT5G22340, AT1G72270, AT1G30730, LBD20, NIG, AT5G44574, AT5G10340, AT2G41225, AT3G52710, CAP1, AT1G35780, AT5G60800, SIRANBP, AT1G71850, AT5G43590, AT1G33110, SOM,
AT5G44540, AT4G35940, DREB1A, AT1G05270, VAMP714, AT3G13965, AT3G30743, AT4G35985, AT5G03140, GAE6, CRF8, AT5G65480, AT3G15110, AT3G05990, AT5G57290, AT1G63980, AT5G28673, UNE17, AT1G60380, AT3G16350, GCN2, ICK6, OBP4, AMT1;3, AT3G03170,
AT3G25495, AT5G57410, AT3G05937, JAZ6, AT1G75960, AT3G28950, AT2G20050, CUL4, AT1G20110, TBL27, AT5G27400, AT1G48960, AT3G09980, AT1G64450, AT5G40150, AT5G24500, TCP14, AT5G67290, ZF2, AT1G71280, AT4G15755, PHS1, AT5G14440, AT1G67792, FBS4,
AT1G76360, AT4G38552, AT5G04000, PSAD-2, AT4G19270, GALS2, AT2G39870, AT4G28420, AT3G27270, SRO4, WRKY58, KRP2, AT4G03965, AT1G32760, AT5G55507, AT3G61020, TCP3, AT1G20030, AT2G37530, CAX2, GATL6, MYB70, PUB26, LCR66, AT5G38197,
AT5G26840, ABCC14, U11/U12-31K, AT2G28780, AT5G19110, AT1G72790, DCL3, AT5G16350, AT4G16670, eIFiso4G2, GR, EBP, AT5G26622, AT4G19390, AT1G35560, BBX18, CLE17, EIF4G, AT4G22066, SEC5A, AT4G29590, CYP81F2, AT3G49820, NIP7;1, AT5G35170,
IAA13, RPT6A, AT3G19480, AT2G23321, HEC3, GSL1, AT4G10650, LTP, AT1G04590, AT5G12010, PIN6, RPL, AT3G23450, FAP1, IQD25, AT3G33055, AT4G18900, AT1G15230, TINY2, WOX14, GATL5, HAM2, VPS35C, AT4G38150, AT3G59300,
AT5G52540, AT4G37380, AT3G53840, AT5G55893, AT3G33575, AT1G29090, AT5G61180, AT4G32920, AT2G18900, AT3G50790, AT2G27310, MYBL2, AT1G79630, AT1G19020, ROD1, AT3G02740, LIG1, IQD22, AT5G04500, AT5G27990, ckl12, AT1G74060, AT1G51580, AT3G08030, AT1G56130,
AT2G05790, B73, AT2G24420, AT3G11420, AT1G34150, RALFL22, AT5G44060, AT1G47900, MAA3, AT3G45230, AT1G56520, AT3G29330, LOX5, AT1G52855, ICK3, AT1G65950, AT2G19660, AT3G58795, AT5G27510, AT5G41980, AT3G16510, AT2G35075, tny, AT3G42660, PERK14,
AT2G12646, ftsh10, PNC1, ATPMEPCRB, FBL17, AT5G41800, AT3G18145, AT1G14810, AT4G39795, NF-YA6, AT1G80540, AT3G61550, ATPMEPCRD, HSP23.6-MITO, GRP2, AT2G19120, AT4G36420, AT2G46940, AT5G42250, AT2G01410, AT1G29790, PDX2, CYP82C3, AT1G77790, MAPKKK17,
AT5G51910, AT2G23690, ACD1, SCL8, AT1G67590, MAP65-8, AT1G21770, SPX3, AGT2, AT5G50780, AT1G18680, RLP57, emb2737, AT3G08640, AT2G14910, PSD3, AT3G21215, AT1G75610, AT5G47030, emb1796, LEC2, AT5G40140, AT1G64430, EMB3143, AT1G76878,
AT4G29780, ACX2, AT5G66440, DFL1, LPA3, FIP2, MTO1, AT1G15840, AT3G15680, AT5G55600, AT3G47030, CDKC2, AT5G55210, AT2G45720, AT5G11310, AT3G58630, AT1G66130, GLK2, AT1G78310, AT3G22800, LGT9, CYP81D4, NTT, AT4G24977, AT2G01023,
AT1G02660, AT3G61185, CBF1, EXP3, AT3G59980, AT1G22110, AT3G26130, HB22, AT1G61260, AT1G28695, AT3G13780, AT5G44080, CHC1, AT5G35970, AT4G39240, AT5G51900, AT3G10680, OFP15, ECI1, KAT3, AT5G66860, AT4G22770, AT4G29030, AT3G29776, AT1G74780,
EXO70H4, AT3G44140, TMM, ATMRK1, AT3G08960, AT5G52020, AT1G02060, AFH1, NFU2, AT1G22610, SRO2, AT2G42080, AT5G03110, AT2G42040, AT5G59070, ABF4, AT1G11540, EDD1, AT2G34810, MYC2, AT4G40080, PREP1, HEC1, HVA22E, AT4G01328,
AT5G02970, FLA17, AT2G22600, PERK9, AT2G30320, AT4G09630, AT5G10770, AT1G15900, PFK6, AT2G36210, TIC110, AT3G13175, DIN10, PUM13, AT2G42770, IQD19, AT3G50140, GDPD5, PRA1.F4, AT5G17560, GIK, ATL5, AT4G08692, AT2G05810, AT1G67460,
SPPL5, AT4G31010, AT5G62080, RAP2.1, AT5G15060, AT1G65030, AT5G64230, AT4G34310, GATA1, PYL1, PUB9, BSK11, AT4G26310, AT3G22968, AT2G44195, BLH2, UMAMIT11, AT3G53040, PIN1, AT3G24860, IQD27, HB5, CKX3, AT5G24430, AT4G35750,
AT5G38830, AT3G12260, LRX2, CIPK18, AT3G44326, CPK16, AT2G28810, AT3G06410, AT3G15200, AT3G44610, AT2G33550, HUA1, AT5G63350, AT5G52660, AT5G14370, CAMBP25, LON3, RBP47C', AT1G23040, AT1G20290, TIC55-II, TTG1, GPP1, NAGK, AT3G60110,
AT1G61930, ATAF1, AGO3, MPPBETA, AT2G47960, AT5G49840, AT4G30230, PHT4;2, AT4G04392, PSBP-2, EDS16, AT5G18180, AT3G33103, CYCD5;1, AT1G10350, PDIL1-3, AT1G21580, AT1G01910, AT1G29660, CSLC12, AT5G55060, AT1G21010, AT2G11350, RIN1, RH36,
G3Pp4, AKN2, DGL1, AT5G61412, AT2G30620, GH9B18, LTI65, AT3G18310, AT3G57210, MKK4, AT1G33420, CAO, AT2G46250, AT5G08720, AT5G20870, AT5G47090, TLP-3, HAT9, AT2G23100, AIF1, AT1G07728, AT5G13340, G1, AT2G37400, AT5G49920,
RHA3B, AT2G01080, AT1G23037, AT5G19090, TBL5, AT4G25585, NF-YC13, AT1G13670, CCB3, AT2G38070, AT4G29640, AT1G29952, AT3G60897, GRP2B, AT1G66820, AT3G01920, AT5G09800, AT1G10020, AT3G10820, AT2G35260, GATA2, CIPK22, AT5G64710, ATL4, AT1G16500,
PHT1;5, KAN3, AT5G54540, AT5G60840, AT1G65070, ABI4, IDD12, PYL4, GPAT5, AT5G57080, AT2G37310, AT5G62650, RBL12, AT2G17670, AT4G15240, AT5G13760, AT1G52087, AT5G38220, AT1G14345, FRI, TAAC, IQD26, AT2G22270, AT1G71530, UGT89B1,
MYB3R-4, AT5G67430, ATX2, NAM, TET12, RLK902, WAT1, WOX8, DCI1, AT5G57710, AT3G19320, AT4G21437, HB4, IRE1A, MAKR3, AUG7, ACD11, AT1G01980, AT3G17950, LRP1, AT2G48160, AT3G04490, ABCG8, ABF1, AT1G56190,
PUX5, TRM27, EXPA9, PHT1;7, AT1G68110, UBP18, SYNC1, RAP2.4, AT2G21780, AT3G31440, FUM1, AT4G30150, AT5G57010, AT1G42480, CYP78A7, AT1G51370, HB27, AT1G71170, WRI4, AT2G35945, AT1G61730, PME3, AT1G48200, AK-HSDH II, TH1,
AT5G51610, CIPK4, BMY2, AT3G53560, STN8, AT3G02100, RLP51, AT1G10320, AT3G58610, AT1G02391, PLDP2, AT1G73480, VCR, AT1G21920, AT3G58660, AT3G53600, NIA1, AT2G27180, KCO5, AT5G11550, AT1G33860, AT5G41130, PGM, CBF2, AT1G11360,
DGL, HMT-1, CYP83B1, AT3G62710, AT2G44255, IMD2, GLT1, AT1G64500, CIP8, CSDP1, AT5G07490, iqd21, JP630, AT5G35090, ROPGEF1, AT3G04160, AT2G24330, AT2G35540, AT5G08540, PIP2;4, AT4G03890, HA5, AT1G24530, CPNIFS, AT4G29250,
AT1G02360, AT1G27090, AT1G73950, ABCB11, Rap2.6L, UBP17, AT1G12810, AT2G14710, AT5G49138, PLA-I{beta]2, AT4G32800, AT1G22230, TPS03, AT4G29310, AT5G32470, AT5G19900, AT2G33830, AT1G09520, KDTA, AT5G53440, PHB3, HB23, HOG1, AT1G79245, AT1G70000,
AT1G79870, AT1G21730, MEE23, AT3G18360, EMB3003, AT5G50360, AT5G44260, PRS3, AT1G78230, AT2G46320, AHL20, AT2G45750, AT4G40070, AT5G66675, AT2G46915, NF-YC7, AT4G31620, ABI5, AT1G75550, PDCB5, AT5G35930, AT2G32170, HAM3, AT5G02430, AT3G58140,
RHA3A, RSH2, AT1G67860, AT2G46730, UGE2, IM, AT4G28890, NCED9, LFR, AT1G02550, TAG1, NF-YC6, RER1, AT1G32890, AT1G05135, AT2G47895, AT5G24165, AT2G05580, EDL3, AT5G22150, AT4G05090, AT4G27240, AT4G26550, AT1G26090, FP3,
Tic22-IV, AT3G26775, AT3G59052, AT2G28600, AT5G19050, AT5G01170, AT3G54200, AT2G44600, WDR5a, AT4G18570, AT3G59470, PP2-B11, SIR, AT2G18910, AT1G02890, AT5G67020, AT4G08093, HAM1, AT1G09500, AT1G52600, AT3G55020, PXY, AT5G60060, WRKY35, CAT7,
ELF7, TMN1, BSL2, STP12, AT1G31835, AT3G28200, NTRA, APRR2, AT5G50350, CYP71B36, SPP, AT1G73550, AT5G22870, HMA5, COL5, AT3G15640, AHG2, AT2G44925, GRP23, CRF2, AT2G36220, AT1G73320, EXPA14, PME2, AMP1,
AT5G54870, AT2G27260, AT1G63550, AT4G03100, AT3G26147, AT2G05680, AT2G20950, AT2G47844, WRKY6, AT5G56050, AT2G22660, AT2G40760, E2F3, AT1G19320, SHV2, GR-RBP3, AT5G14790, P5CS1, CSLD4, AT4G04340, AT2G20350, AT3G48510, ROP9, AT5G65100, ZIP3,
AT3G07250, AT5G50000, AT1G19460, LARP1b, AT3G58450, DFO, AT1G35745, AT5G25265, ERF6, AT5G54300, RBE, AT1G02810, AT3G48960, PMI1, AT2G47970, AT1G30740, AT3G03440, ORP1A, IQD24, AT1G80470, AT4G22290, AT3G16280, PFC1, CIPK7, PUP4,
LOH1, AT4G11950, AT1G02700, AT1G23390, GATA9, UBC37, RPT4A, ATLP-1, PTAC17, AT1G12330, AT2G46490, AT2G23390, PAP23, AT4G04393, AT1G11930, AT1G03140, AT5G56880, AT5G28287, MYB73, AT1G04360, AT3G52260, AT3G01516, AT1G80950, GLP10, AT1G10990,
AT3G29310, PYL7, AT2G38100, ABCG19, AT3G10760, SAMBA, AT1G63100, AT5G19810, SRS6, AT3G25840, HCEF1, AT5G62730, AT2G15580, AT1G27880, HIT1, AT5G19290, PUM20, CML37, CML23, AT3G62570, AT1G79420, ERF4, AT1G05020, SHW1, AT1G28140,
AT3G10470, AT5G19370, RPA2, AT2G36950, PnsL2, AZG1, AT1G71900, AT1G77370, AT1G04800, AT4G02370, ERF11, NF-YC1, PSAH-1, AT3G24480, AT1G62981, WRKY55, AT4G09170, LHT7, AT1G67035, AT1G67340, MAP1D, ATCHX8, ABCF1, AT5G66770, AT2G35640,
AT2G45460, AT2G38330, THY-1, AT5G58400, RCF3, IQD5, GAE5, AT5G45200, AT1G72530, IBR10, PLSP1, AT1G75970, AT3G09540, AT3G51440, AT5G52420, AT4G22830, GL3, AT5G44570, AT2G40020, RAP2.10, SP1L4, AT4G18460, AT5G19580, HKL1, cpHsc70-1,
PIN4, AUF1, AT5G24690, BLH4, AT4G08580, RBL1, IMS1, CASP1, STIPL1, FLA2, AT1G18280, QWRF2, CINV1, SWEET7, CER7, PERK8, AT1G18910, AT2G33320, PRF5, AT2G37880, PS1, AT1G30820, AT4G20250, BGAL16, AT2G04100,
AT5G58410, AT2G15630, SPDS1, NDPK2, AT1G12630, AT1G26100, AT1G75230, AT5G09976, AT1G27590, AT1G14470, WAVH1, TIM44-1, AT2G31210, AK-LYS1, AT1G01490, AT5G20200, ADF5, PUR2, AT3G43660, ATH9, TEL1, AT2G30300, LTA2, AT5G14720, AT3G48240,
CRF3, AT3G43110, AT4G11300, AT1G64560, AT3G01750, CKB1, DAA1, AT3G09160, AT3G02910, AT5G19025, AT1G56210, ARR4, C/VIF2, ALE1, AT3G49220, ERF71, NHL2, ICK1, AT3G06130, NAF1, PREP2, AT4G16140, AT2G15300, AT3G60966, AT2G15440,
CCD8, OFP12, TRX-M4, PIL5, AT5G51500, CID12, AT4G29580, AT1G78410, AT4G37900, MBD7, AT4G24050, AT3G04640, AT1G14230, AT5G51920, GSTU13, CYP77A4, AT1G01250, SCR, ADSS, RPA32B, TIM23-1, VAT1, SRC2, AT1G10880, AT4G12950,
HAI1, AT5G25070, AT1G48570, AT5G28140, AT3G55840, AT3G19100, APL, AT5G04170, CP1, AT1G66480, AT1G52140, AT2G21385, BIO1, AT5G64430, AT5G02140, AT1G44780, AT5G52030, AT5G23575, KT5, AT2G41990, ECP63, AT1G01320, AT5G58210, AT1G20370, LSU3,
TIF3H1, AT3G11690, AT5G38300, NAC075, AT2G01610, RHS17, AT5G48560, AT2G40450, PIRL9, RFC3, NPSN13, CCR1, AT1G61920, GIP1, AHL1, AT3G48980, AT3G57500, AT1G70150, AT1G14730, GlcNAc1pUT1, AT1G36980, SOB3, AT2G27130, AT5G27410, AT2G45315,
AT3G10040, MAPKKK19, ESP, AT5G51440, GTL1, AT5G57770, AT3G52480, TH8, SAG12, AT5G07020, PG2, AT4G39550, AGP15, XK-2, AT5G36210, TPX1, AT4G38760, NAP7, PSBP-1, AT2G43800, MIF2, AT3G26700, AT5G56980, GAMT1, AT5G67411,
AT2G33000, AT1G60020, ABR1, SAP7, EDA9, HSFB4, NST-K1, AT5G07730, HB33, AT5G58680, FH4, MAX2, WRKY28, AT1G74150, AT2G29670, AT5G33175, CHR42, AT4G29630, CLH1, BAT1, PCL1, MYB0, Mik, AT2G26135, AT4G09830,
NHD1, AT1G77550, AT1G16650, NIA2, AT2G37950, PAB7, AT1G80030, AT5G21110, RGA1, AT5G16235, FH6, AT1G80325, SSP4, PYD1, GATA4, AT3G12350, AT1G22540, RTFL8, AT3G17460, ZIP5, SUS2, AT1G17620, AT2G02148, TCP9, WOX12,
BBX12, BG3, PAPS3, AT3G03280, RSR4, AT3G52760, GH9B1, AT1G80580, HB-7, ADT5, AT4G04105, GLDH, SK13, AT5G07230, AT5G06050, BTS, THA2, WRKY15, WIN1, LZF1, AT2G04090, PHOT1, LUL3, AT5G66560, ROS3,
FLA1, AT5G64090, AT5G16200, PHYD, CYP78A9, UMAMIT43-psi, UCC3, AT4G28990, HKL3, BBX16, ARIA, AT1G65760, AT5G47550, AT1G72855, AT4G13370, AT1G59850, AT1G28630, AT2G21290, MGP3, AT3G61678, AT5G54400, MYB120, AT2G33180, ELC-Like, AT5G01175,
AT3G17150, CRF1, HAG1, XTH12, IMD1, CLE8, AT4G02100, AT3G49900, AT5G55050, GTE7, LOL1, SPX4, AT1G68710, AT1G64380, AT3G26610, AT1G03440, AT1G31660, OFP11, DEAR3, AGO1, LEW3, AT5G65900, AT2G32600, AT5G05230, IBH1,
AT1G47310, AT1G59710, AT1G22460, AT5G55125, CEJ1, ATL8, MEE9, AT1G14330, RALF23, AT3G07350, AT3G46110, XSP1, AT1G13609, AT3G09030, AT1G49840, CYP86A2, AT1G21500, AT5G56140, RBP47C, AT3G25430, AT1G12500, pEARLI4, AT1G14780, AT3G52605, EMB3131,
AT2G12930, AT3G10030, AT3G13700, AT2G23672, RDUF2, ENODL17, AT3G10530, AT5G07572, WRKY27, SCO1, AT2G24395, AT5G10060, GP ALPHA 1, MYB12, AT5G47660, AT1G77890, AT5G32569, AT5G55180, AT4G35730, AT5G65180, SDP1-LIKE, AT5G55580, AT3G01850, CMPG2, PRL1,
AGD6, AT5G65660, DGR2, SDH2-1, AT1G68440, AT1G80450, AT3G22070, STP1, AT2G35040, AT2G42650, PUB19, NRAMP1, CLT3, AT2G20100, MC2, RUS1, KAK, AT5G58900, AT5G16250, AT2G47480, AT1G04000, AT3G49370, CYP89A9, ABCB12, AT1G34200,
GATL7, AT3G06750, RABA1g, LIL3:1, GAUT3, AT3G54130, AT4G24860, AT1G53645, EXPB1, WAVH2, AT2G13440, NCED2, TCP15, PDIL1-6, AT1G11770, AT4G12050, AT5G41940, AT5G24000, AT2G27580, AT2G17540, AT5G54100, AT5G23250, LARP6c, AT5G10700, AT1G32172,
DJ1F, ERD5, AT5G37445, AT1G30800, AT2G01008, AT5G11350, AT2G25760, GEK1, AT5G59770, BEL10, AT5G23850, AT2G31240, GEM, AT4G01865, AIR12, AT2G33845, AT5G62770, CYP709B2, CLPB3, AT2G46300, COAD, BGAL8, PGP1, AT1G78110, AT1G78995,
AT1G04930, PIF4, AT3G52470, AT1G52750, LRX3, NAT7, AT2G01275, SK21, AT4G17840, DI21, SPL2, EXPA4, BSK9, PRA1.B3, AT3G51660, OPS, CIPK25, AT5G61490, AT5G55610, OTC, AT5G26180, AT5G01790, SHI, AT1G60200, AT4G33440,
AT4G00840, HEC2, UNE18, AT3G09580, HB6, AT3G52870, AT4G01410, CPK13, AT5G28675, MAP70-1, AT3G13140, AT5G09390, ARF10, AT5G52530, PIP1;5, TIM, AT3G19508, PDE331, AT1G70620, AT5G04480, AT2G35859, AT3G52610, NPR1, NDL1, AT2G31018,
MGT4, AT4G13720, AT1G65710, AT2G45590, ARR3, PSB27, GAMT2, EXO84B, MYB109, AT3G09630, HSD5, AT1G49520, AT4G14301, AT3G28720, AT2G46900, ENODL19, AT4G14720, AT3G18950, AT4G11450, DIC2, AT5G22310, AT4G37895, CPD, AT3G17130, AT2G47310,
PGDH, LSP1, MED22B, WAG1, AT4G23870, AT4G29905, AT1G75000, AT5G11850, AT1G21140, AT4G12423, AT5G38370, ABCA2, AT4G35070, AT4G16790, LAC10, AT5G27690, HSF4, AT4G20760, BCA4, SK20, AT3G14320, DOF2.4, AT5G49700, DAU2, AT2G18400,
AT2G12060, AT5G06210, AT-IE, AT3G21755, PERK5, AT4G20080, AT3G30380, MIOX2, ILP1, UMAMIT10, AT4G29240, AT4G37660, MRPL11, AT1G37933, AT4G28564, AT3G03000, AT1G17160, PC1, NAGS2, AT5G16860, PRMT3, AT5G02850, AT4G16150, AT5G17070, AT3G07120,
AT1G49750, AT4G26480, AT4G14970, AT2G05000, AT2G47560, AT2G12160, AT4G04925, AT2G36690, AT1G75900, UNE1, AT2G32415, EMB3135, ERL2, AT2G45685, AT1G54120, SULTR3;2, AT1G03730, NDL2, RPI2, AT1G56540, ERF-1, AT5G02890, GLIP5, AT1G77122, BZR1,
AT1G56500, AT1G26450, AT2G20920, AT1G53640, AT4G12450, ChiC, REF6, AT5G13090, CIL, AT4G31180, CYP94B3, AT2G14600, CIPK16, AT4G32030, AT3G18230, SYN1, PID, AT3G45830, AT2G30550, AT5G57510, ELC, AT3G55390, AT2G30560, PSAT1, AT1G23000,
AT1G02650, PBRP, AT4G13270, AT3G26580, AT5G20740, AT4G33180, ADT6, AT4G22990, LSH1, RPS17, CYP86B1, AOC3, CRY1, AT1G77855, EXO70D3, AT1G31310, AT4G08960, AT1G70400, AT3G25240, ERF7, AAT, pPLAIIIbeta, AKINBETA1, AT2G01920, AT1G32740,
KNAT4, AT1G54200, AT3G03680, AT4G07950, IMD3, AT1G25510, MYB112, IPT5, SLP2, AOX1A, AT4G11230, SMT3, IQD23, AT3G06770, MAPKKK20, AT5G27970, AT1G25400, AT1G30780, AT5G25800, AT1G68500, CYP81D5, PDLP1, AT4G24760, TOC159, AT4G17540,
PUB25, AT2G35570, AT5G41620, AT3G17830, AT5G22850, AT2G42760, TT7, DL1D, AT3G28270, SQE2, MRH2, AT5G47050, AT3G02640, AT1G15830, AT4G26830, GH9C2, SIB1, AT1G24310, AT5G06380, AT1G19170, CTF18, AT1G63570, AT4G27585, TMAC2, ARA12,
AT2G25130, AT4G36750, AT3G60410, NRT1.6, AT4G07496, LINC4, AT3G16300, AT2G01480, AT2G44578, AT5G49350, AT1G08210, NADP-ME4, AT3G17100, AT3G31420, AT1G51160, AT2G31920, AT1G76880, AT2G31410, AT3G04890, AT4G11211, AT1G31690, CAT6, RBP45B, TRM25, PHR2,
GH9B8, AT3G63020, AT3G18235, SPY, AT1G22410, AT3G25030, TOM40, UMAMIT2, PCK1, KEA2, AT3G11560, AT4G27880, CDC27a, AT5G65570, TRM4, NAC032, KCS2, AT3G63390, SKS2, AT3G29033, GT18, AT3G21300, AT5G31804, AT3G46080, MSL5,
AT5G51770, AT4G19830, AT5G21960, ZFHD1, AT5G62210, AT3G27330, GPT, AT3G17890, AT5G06110, AT3G52860, AT1G27060, AT1G67865, AT1G69485, AT4G11870, AT3G30750, RABA5d, EXPA7, COPT5, AT3G22072, AT5G35660, NHL3, AT3G49640, AT2G36030, PLA-I{gamma}1, NOF1,
AT1G16510, AT3G58470, PDS1, ARP6, GAPCP-2, PDE334, RKL1, ATRER1C1, AT5G08420, MAMI, COL4, ADC2, CalS7, XTH29, CYP94B1, AT4G25835, AT1G75050, AT3G61870, AT3G01085, DREB26, NAC089, CUC2, AtS40-3, HAE, AT2G04190,
AT3G21100, SDH2-2, ERF104, AT3G60200, AT5G51380, DUR3, AT4G29600, BAP1, AT1G22180, AT2G06822, ABA1, AT3G44150, PANC, RAPTOR2, RPSAb, AT1G44224, AT2G15420, TAF4B, AT1G27040, AT3G45740, AT4G25410, AT1G79915, AT5G10410, DRS1, AT1G03220,
LPR1, AT2G44130, LBD37, QKY, AT2G19572, AT3G09000, AT5G19095, BRXL4, TOPII, AAE5, MGL, MAPKKK18, APC8, AT1G12570, TBL45, ddf2, AT2G41905, ADS1, TAF15b, AT1G12250, OTS2, APS1, RABA2D, LBD11, AT4G00390,
AT5G57130, ERF38, AT2G41130, EMB2820, AT5G11840, AT5G59170, AT5G66558, IRX15-L, AT2G34970, AT5G23100, DHAR3, AT4G16410, AT1G70750, PYD4, AT5G20110, AT1G64107, AT5G38990, LGO, AT1G78400, PDE247, AT3G29768, EPF2, AT3G60270, GDPD4, AT5G62720,
AT5G07360, AT5G24580, AT1G62050, AT1G11700, AT4G17680, GPAT6, EMB1873, BAG1, FER1, AT5G25940, AT1G19230, AT5G27370, TT8, ICME-LIKE1, AT1G62422, AT3G07340, iqd8, AT2G37000, AT5G63380, AT4G01040, GTE8, BOA, PMAT2, AT4G24110, AT5G66070,
AT2G11005, PIRL8, AT3G53380, AT4G00905, AT4G39050, ABCC4, AT4G18670, SERAT2;1, SKOR, PR5, AT3G51290, AT2G08986, TLP9, ICL, TLP7, RSW10, AT3G09430, AT1G56145, CWINV5, AT4G38040, AT2G18245, AT3G03920, AT1G60290, AFR, AT5G03560,
FAC1, KRP6, KCS5, AT1G80610, AT1G11050, AT2G07811, AT3G29300, ATHB13, AT3G03550, UGT78D1, AT2G23120, AT2G27080, AT5G19570, HCF243, AT3G49200, RP1, CAX1, AT5G05180, AT1G48870, AT5G28300, AT5G65860, AS2, CYCB1;3, TTL4, AT5G58490,
AT2G35920, AT4G28100, AT1G08280, NVL, EC1.5, AT2G01010, BCAT3, ATB' ALPHA, CCC1, AT5G11720, AT5G05090, QC, CYP89A2, AT4G02940, PRF3, AT3G49490, AT4G02820, MYB86, ORA59, AT4G13630, AT2G24550, AT5G05550, AUX1, STY2, GCR1,
AT1G01453, HVA22K, AT5G33230, AT5G08400, HP6, AT1G01810, AT1G56140, AT3G15530, AT2G48030, CID11, AT4G39570, ABCG31, CSP3, cPT4, sks5, SR1, AT3G25590, AT1G22600, AT1G54950, AT2G37110, PPa6, AT3G20990, PLC8, AT3G21290, AT1G02110,
AT5G21100, AT4G24970, CLC-E, GATL3, IAR4, AT3G01730, DDF1, AT1G27210, AT3G21690, OTP43, AT5G49560, AT1G11740, HEB1, LSH2, BZIP60, AT2G37980, HAT22, AT3G31422, AT1G33250, PTAC13, MIR777, AT3G55690, AT3G03890, BOP2, AT5G65920,
AT4G13010, RAPTOR1, AT1G49260, AT5G62865, AT4G02360, AT1G22030, AGY1, EMB2752, AT1G04778, MYB25, BSL1, AT3G52960, AT5G16340, AT2G16190, AT3G19440, AT5G01215, AT1G35890, AT2G41380, AT3G07440, AT3G10986, TRX z, ERF8, ABCB29, AT1G67700, AT5MAT,
AT3G55700, IRT2, AT3G11640, PK1, AT1G05291, TOM22-V, BOP1, C4H, AT3G01630, TET15, AT5G12340, LACS6, PCFS4, COL3, AT2G40640, AT2G20560, PAB5, AT3G25950, AT2G44630, FRB1, HOS3-1, AT4G16070, PLT2, AT2G27830, AT5G23170,
AT5G05910, AT4G32460, AT4G24610, AT3G60320, AT2G31585, PPDK, AT2G43235, NIT4, AT3G16175, AT3G41979, AT1G64530, AT2G23060, BGAL10, PSAD-1, TGA1, AT5G22620, AT5G43020, AT1G62970, AT3G23940, AT5G17040, FTRA1, AT4G38670, AT3G07565, NBP35, AT3G41761,
AT3G20640, AT1G53785, SCPL34, PERK13, PLL3, BEL1, AT2G14760, Phox4, AT5G14920, SADHU10-1, AT5G60700, AT5G39020, AT5G23110, AT1G03260, KNAT3, AT4G25770, AT1G28390, PRA1.E, AGP23, EXPA12, EXL3, CKX7, AT1G78210, PAP2, AT5G61750,
AT3G14480, AT1G63040, AT3G43520, AT4G25390, AT3G01490, AT1G62240, TDT, AT3G55430, MAP18, AT3G52105, AT4G31890, AT5G39785, AT1G78910, AT1G27050, CKX4, mtLPD2, AT5G26330, ERF12, XIF, AT3G15780, SULTR1;2, AT4G16267, AT1G69900, HYR1, EXPA5,
AT5G48590, AT3G49210, AT5G28235, AT5G09560, AT2G18820, AT3G23170, TCP8, AT1G29195, AT5G19300, AT1G01570, AT3G24040, AHL22, CNGC18, NIC2, AT2G45600, GRP7, AT4G25600, AT3G23750, RBOH F, AT3G61820, MS5, AT4G31250, ERF9, AT3G26950, AT2G14520,
BLOS1, AT5G04760, AT1G72340, AT4G10925, TLP2, AT5G62930, CHX20, AT2G20110, NDT1, AGL62, GATL2, AT1G73885, HB25, AT1G06760, AT2G18210, AT5G22580, DHNAT2, AT5G04880, BBX26, AT3G60780, AT1G71180, AT2G35390, AT5G62280, AT-HSFB2B, AT3G02420,
AT5G14730, AT2G40400, AT2G33847, AT2G42720, AT5G18525, AT2G37370, RS31a, ZWI, OFP16, WAKL2, AT1G73810, AT5G21020, AT5G21105, AT1G21350, AT5G02590, PAA1, HBP5, SHS1, AT2G03240, AT2G45620, AT3G48950, CYP71B21, AT3G14060, AT1G53620, IPT8,
AT3G54630, GEA6, AT2G02410, AT2G17850, AT3G12502, AT1G34315, AT5G14230, AT1G06002, AT2G45610, CSLE1, AT1G09250, ATL2, AT2G17110, AT5G65990, AT1G22882, AT5G01880, AT1G72810, AT1G50270, CYP38, SIM, AT5G15870, KUF1, AT2G28450, UP6, AT4G22360,
PEX5, ANT1, RAS1, DBR1, AT1G19210, AT5G61865, PIP2A, AT1G47765, AGP4, SUC1, PATL2, LFY, EDA8, AT3G47830, AT4G27350, AT3G22970, NIP6;1, BSK1, STT3A, AT5G45700, AT1G48750, AT1G72210, ASHR2, CLC2, HD1,
PME1, AT5G61610, EXPA11, AT4G38120, P5CS2, GSTF10, ATRPAC42, AT2G39020, YLS5, MYB119, AT3G05250, AT3G53140, TCP4, AT5G63690, AT1G73560, AT3G48800, AT3G59068, AT3G53075, ASG3, AT3G08630, AT1G08800, AT4G16750, DCP5, SPL8, HB34,
AT4G35240, AT4G13100, SWI3C, PLP6, AT5G03380, ATZW10, PHT4;3, AT4G21820, AT3G26770, AT2G02370, AT5G13100, AT2G16710, CSN6A, AT1G12380, CRF5, AT5G62370, SEC15B, AT1G68200, AT5G66940, LYK5, ABCA4, AT4G08695, AT1G27930, GAE3, AT2G35430,
EXPA16, AT2G34510, NF-YB5, AT3G06570, AT3G54510, AT3G03240, AT5G28237, GT2, HRD, ANK1, SEF, AT5G16740, AT2G42150, CRF9, AT1G05070, AT4G27530, MEE59, AT5G09850, AT5G38212, AT3G27416, AT3G06780, NUP1, AT2G41640, AT1G66890, VDAC4,
AT1G19620, AT1G16870, AT2G03250, EMB1135, PRF1, AGP11, PAB3, SAUR21, AT1G19960, AT2G14550, AT5G65620, PP2CA, AT1G30720, ROH1, AT3G45900, AT4G17790, AT3G21380, PCS1, MIR169i, AT2G04790, TAA1, AT2G33250, AT5G04810, TLP11, AT3G04930,
AGL39, DHS1, AT4G16563, AT4G30097, AT5G14110, AT3G45770, AT1G74730, AT1G15800, AT1G32530, AT1G78810, AT1G29951, AT1G76270, AT3G13740, PRA7, DEAR2, AT2G22790, CCD7, AT2G02570, AT2G45040, CP33, AT5G25450, AT5G44350, RHF2A, AT1G79020, AT2G25450,
AT5G17350, RALFL25, TTA1, AT1G53330, AT3G52730, AT1G07280, PARVUS, AT4G25170, AT1G42500, SFC, FBH4, CBSX4, AT3G07540, AT1G76600, AT4G16190, PYRB, AT4G34480, AT2G24945, TRM21, AT1G13380, AT4G25320, GPT1, AT1G15710, PDLP4, AT3G16330,
MIR447a, AT5G67170, ELO3, AT3G55420, AT5G64420, AT2G41750, AT1G17640, AT5G20670, AT5G23610, AT5G13720, PDCB4, AT5G27860, AT1G12320, AT1G11380, AT5G26960, TOM3, AT3G27880, AT5G17670, AT1G44191, AT2G31990, AT1G23300, AT1G80130, NRT1.1, CHX25, ORA47,
AIL5, AT2G11890, AT3G20975, ATS1, Hop2, AT2G13422, CCS, AT1G65230, AT3G20015, CR88, AMT2, AT4G17420, AT1G50920, AT5G34854, AT5G57070, AT2G12408, AT3G25700, AT3G52440, CIPK5, LOX3, AT1G64180, AT5G28040, RAD23B, SIEL, FHY1,
PAB8, AT3G10720, SHA, AT3G58760, AT2G36480, AT5G27980, RAP2.9, WRKY57, AFH14, AT1G77200, IAMT1, TRM11, AT5G06280, AT5G62820, GSL05, AT1G01540, LOG2, AT3G57830, AT1G52200, AT5G67220, NRT2.7, GDU1, AT5G50860, AT2G28920, AT2G02061,
UDG4, AT1G02960, AT1G32650, AT5G46390, SOS5, KINESIN-13A, AT1G13390, LAX3, AT1G06880, ERF2, HSF1, AT5G06700, AVA-P4, AT3G04140, AT4G23930, AT4G10950, AT1G49900, BZIP61, AT4G17440, AT1G76380, AT1G04445, AT1G49580, EIF2, PG1, PAP9,
AT4G06700, AT3G29110, AT1G19110, GH9B6, EMB2421, AT4G00893, AT2G42350, AT5G58520, PAD4, ERF10, AT4G01400, AT5G67000, AT1G55890, AT4G38710, AT2G34740, ATNTT2, AT5G53270, PAM68, AT4G39590, AT5G24570, AT1G14910, SRP3, AT3G15470, AT3G22440, ABCG22,
AT5G66810, AT1G20310, AT1G75590, AT5G49530, AT3G11964, TCP11, AT1G48280, BBX19, PDX1.2, AT2G20030, SDH4, AT3G59940, DIC3, HMGS, AT4G36988, ATG8G, AT5G23870, AT1G47920, AT3G18930, AT3G01450, AT3G33081, AT4G00890, WRKY38, AT1G20550, AT2G44940,
SETH6, WRKY29, AT4G01110, AT3G03180, AT5G44417, Tic20-II, AT1G08315, AT2G01020, AT5G38610, YUC1, ALIS1, NCED3, AT4G38640, SDN2, AT1G51540, NTRB, TEL2, TRM10, ETFBETA, AAE14, AT1G27670, AT4G11655, STY8, AT3G50340, SUVH2,
EMB2219, CYP79F2, AT1G74790, PD1, AT1G12030, LSU2, AT5G10130, AT4G34265, AT3G14067, AT5G19100, TBL41, IQD18, ABCB2, AT1G10770, APC6, AT3G55580, AT5G14690, AT1G73110
